Organism: Mus musculus
Source: Alliance of Genome Resources disease annotations
Evidence codes: IEA electronic annotation; TAS traceable author statement

Associated genes (1):
- Scn5a (sodium channel, voltage-gated, type V, alpha): implicated, TAS (Scn5a<tm1Care>) PMID:17145985; TAS (Scn5a<tm1.1Iba>) PMID:30144447; TAS (Scn5a<tm1Clhh>) PMID:22287583; 1 more | implicated via orthology, IEA based on SCN5A (Hsa)

Disease: long QT syndrome 3
A long QT syndrome that has material basis in dominant inheritance of mutation in the SCN5A gene on chromosome 3p22.2.
Identifier: DOID:0110646
Synonyms: Long QT Syndrome Type 3; LQT3
Parent terms: is a autosomal dominant disease; is a digenic disease; is a long QT syndrome
